# ZNF512B (zinc finger protein 512B)

Organism: Homo sapiens
Source: ChEA3 tissue library, pancreas
Content: genes co-expressed with the factor in samples of this tissue

Co-expressed genes (300):
AKT1, MOGS, PATZ1, PRRC2A, EDC4, MED22, WIZ, INPPL1, CRAMP1, LAMA5, GMEB2, AP2A1, PPP1R26, RNF31, BAG6, MTA1, STRN4, DLG5, CIC, SMPD4, ATXN7L3, TMEM129, ARHGAP39, ZNF282, CHERP,
DIDO1, PRR12, MEGF8, KIF7, ZC3H7B, WDR24, SCAF1, EHMT2, AGRN, CCDC85C, UPF1, NDOR1, POLD1, SOX13, LIMK1, ERF, MOV10, DENND4B, SKIC2, NECAB3, ARHGAP23, ZBTB12, FBXL19, TBC1D10B, CAPN1,
ATF6B, LRRC14, FBRS, SLC2A4RG, PRKCSH, ATXN2L, TMEM184B, TRAF7, PLCG1, MAPK12, RP11-958N24.1, FLII, ADAM15, INPP5E, RFNG, MICALL1, SETD1A, ZNF335, RPS6KA4, PIEZO1, TOP3B, GPS1, MEN1, DDX39B, CNOT3,
C15orf62, RAVER1, ITPK1, FASN, DVL3, ATAD3A, HDAC7, TAB1, RP11-1166P10.1, MED24, PPP5C, CASKIN2, PACS2, NUMA1, LTB4R2, ACSF2, SCAMP4, VAC14, TRMT2A, RXRA, ARHGEF17, MPRIP, CPNE1, ZNF574, GTF2H4,
XYLT2, ZNF768, PIGQ, PCNX3, INTS1, NAA40, RPAP1, TRPC4AP, CELSR1, LAMB2, LIG1, OBSL1, SAMD10, ZC3H18, TPD52L2, MVD, ZNF865, MYO18A, PTPN23, RAB43, DELE1, LSS, SMG5, SAMD1, KLC2,
ATN1, ZNF646, SCRIB, AP1B1, ALDH16A1, ITGA3, RBM10, GJD3, PTBP1, TRAF4, ZDHHC8, ZNF316, ANKS6, PLEKHG5, SIX5, CRTC1, RNF40, LDB1, ZNF219, UCKL1, TBL3, BCL9L, MLLT1, TMEM94, SNAPC4,
RFX1, RP11-22B23.1, NCKAP5L, LASP1, SART1, CDH24, HACL2, ILF3, MED15, NELFB, ADCY6, ZNF598, E2F4, MBD3, PIK3R2, PPIL2, XRCC3, NCAPH2, RNF123, PPAN-P2RY11, ARHGEF18, CARD10, CNOT12, RPTOR, CLCN7,
FLYWCH1, PAQR4, PKD1P1, MAZ, KHSRP, ZC3H4, SEPTIN9, CUEDC1, RELL2, SH3GL1, MYO19, SLC35H1, ASIC1, AGAP3, MGAT4B, TRIP6, PITPNM1, SPTBN2, LMF2, ALG12, PRAG1, NEURL4, SLC12A4, TNPO2, TSPAN14,
ATG2A, SLC29A2, RAI1, PCED1A, ENTREP3, NUP62, PACSIN3, CHMP1A, PCGF2, SACK1H, SPATA20, ZNF628, TAOK2, VARS1, CORO1B, PLXNA1, CCDC120, ITPR3, NUP210, ZNF687, MAML1, PIP4K2B, SPINDOC, PGAP6, RP11-1212A22.1,
BAP1, TONSL, DNAJC5, SCAP, PLXNB2, NCDN, TMEM250, SORBS3, KRABD3, ATP13A1, SLC26A1, TMEM132A, MBOAT7, AP5B1, PKN1, ARHGAP33, EML3, AP3D1, TRIM28, TAF6L, RUSC1, IFT140, ARHGEF19, GPR153, DAGLA,
DDX12P, KMT2B, MEAK7, CTBP1, RANGAP1, CEP170B, PBX2, BRF1, ERCC2, BCAR1, WDR81, MAEA, BTBD2, RGL2, USP21, NCLN, FRS3, RP11-989E6.13, TMEM256-PLSCR3, SSH3, GTPBP3, FBF1, POLG, SKI, FBRSL1,
ABCB8, MDFI, GPC1, ATG9A, RP11-274B21.4, TAF4, ANAPC2, BOK, TRIM11, CUL7, XAB2, POLRMT, PEDS1-UBE2V1, TRIOBP, CIZ1, TEDC1, NRM, PABPC1L, TUT1, RALY, SREBF2, SLC2A1, PNPLA6, SLC19A1, RIPOR1
